Phenotype: chemical compound excretion: increased (glutathione) (part 1 of 2)
Species: Saccharomyces cerevisiae S288C
Database: Saccharomyces Genome Database phenotype annotations
Parent terms: is a chemical compound excretion: increased

Genes whose perturbation gives this phenotype (268):
- ABF2 (DNA-binding protein ABF2): null, homozygous diploid, systematic mutation set, SD medium, Fold elevation of glutathione excretion: 10 PMID:15509654
- ADA2: null, homozygous diploid, systematic mutation set, SD medium, Fold elevation of glutathione excretion: 2 PMID:15509654
- AEP1: null, homozygous diploid, systematic mutation set, SD medium, Fold elevation of glutathione excretion: 11 PMID:15509654
- AIM45: null, homozygous diploid, systematic mutation set, SD medium, Fold elevation of glutathione excretion: 25 PMID:15509654
- AKL1: null, homozygous diploid, systematic mutation set, SD medium, Fold elevation of glutathione excretion: 3 PMID:15509654
- AKR1 (palmitoyltransferase AKR1): null, homozygous diploid, systematic mutation set, SD medium, Fold elevation of glutathione excretion: 5 PMID:15509654
- ALK2: null, homozygous diploid, systematic mutation set, SD medium, Fold elevation of glutathione excretion: 6 PMID:15509654
- ANP1: null, homozygous diploid, systematic mutation set, SD medium, Fold elevation of glutathione excretion: 5 PMID:15509654
- ARP1: null, homozygous diploid, systematic mutation set, SD medium, Fold elevation of glutathione excretion: 3 PMID:15509654
- ATG10: null, homozygous diploid, systematic mutation set, SD medium, Fold elevation of glutathione excretion: 2 PMID:15509654
- ATG17: null, homozygous diploid, systematic mutation set, SD medium, Fold elevation of glutathione excretion: 3 PMID:15509654
- ATG5: null, homozygous diploid, systematic mutation set, SD medium, Fold elevation of glutathione excretion: 3 PMID:15509654
- ATG7: null, homozygous diploid, systematic mutation set, SD medium, Fold elevation of glutathione excretion: 4 PMID:15509654
- ATG9: null, homozygous diploid, systematic mutation set, SD medium, Fold elevation of glutathione excretion: 2 PMID:15509654
- ATP5: null, homozygous diploid, systematic mutation set, SD medium, Fold elevation of glutathione excretion: 10 PMID:15509654
- AVL9: null, homozygous diploid, systematic mutation set, SD medium, Fold elevation of glutathione excretion: 15 PMID:15509654
- BCK1 (mitogen-activated protein kinase kinase kinase BCK1): null, homozygous diploid, systematic mutation set, SD medium, Fold elevation of glutathione excretion: 2 PMID:15509654
- BRE1 (E3 ubiquitin-protein ligase BRE1): null, homozygous diploid, systematic mutation set, SD medium, Fold elevation of glutathione excretion: 5 PMID:15509654
- BRE5: null, homozygous diploid, systematic mutation set, SD medium, Fold elevation of glutathione excretion: 9 PMID:15509654
- BRO1 (Bro1p): null, homozygous diploid, systematic mutation set, SD medium, Fold elevation of glutathione excretion: 20 PMID:15509654
- BUB3: null, homozygous diploid, systematic mutation set, SD medium, Fold elevation of glutathione excretion: 5 PMID:15509654
- BUD19: null, homozygous diploid, systematic mutation set, SD medium, Fold elevation of glutathione excretion: 7 PMID:15509654
- BUR2: null, homozygous diploid, systematic mutation set, SD medium, Fold elevation of glutathione excretion: 6 PMID:15509654
- CBP1: null, homozygous diploid, systematic mutation set, SD medium, Fold elevation of glutathione excretion: 8 PMID:15509654
- CBP2: null, homozygous diploid, systematic mutation set, SD medium, Fold elevation of glutathione excretion: 4 PMID:15509654
- CBS1: null, homozygous diploid, systematic mutation set, SD medium, Fold elevation of glutathione excretion: 10 PMID:15509654
- CBS2 (Cbs2p): null, homozygous diploid, systematic mutation set, SD medium, Fold elevation of glutathione excretion: 10 PMID:15509654
- CCH1: null, homozygous diploid, systematic mutation set, SD medium, Fold elevation of glutathione excretion: 2 PMID:15509654
- CCM1: null, homozygous diploid, systematic mutation set, SD medium, Fold elevation of glutathione excretion: 10 PMID:15509654
- CCZ1: null, homozygous diploid, systematic mutation set, SD medium, Fold elevation of glutathione excretion: 11 PMID:15509654
- CHS5: null, homozygous diploid, systematic mutation set, SD medium, Fold elevation of glutathione excretion: 5 PMID:15509654
- CNM67: null, homozygous diploid, systematic mutation set, SD medium, Fold elevation of glutathione excretion: 2 PMID:15509654
- COG1: null, homozygous diploid, systematic mutation set, SD medium, Fold elevation of glutathione excretion: 3 PMID:15509654
- COG5 (Golgi transport complex subunit COG5): null, homozygous diploid, systematic mutation set, SD medium, Fold elevation of glutathione excretion: 2 PMID:15509654
- COG6: null, homozygous diploid, systematic mutation set, SD medium, Fold elevation of glutathione excretion: 3 PMID:15509654
- COG7: null, homozygous diploid, systematic mutation set, SD medium, Fold elevation of glutathione excretion: 2 PMID:15509654
- COG8 (Golgi transport complex subunit COG8): null, homozygous diploid, systematic mutation set, SD medium, Fold elevation of glutathione excretion: 5 PMID:15509654
- COQ1: null, homozygous diploid, systematic mutation set, SD medium, Fold elevation of glutathione excretion: 12 PMID:15509654
- COQ10 (ubiquinone-binding protein COQ10): null, homozygous diploid, systematic mutation set, SD medium, Fold elevation of glutathione excretion: 5 PMID:15509654
- COQ4 (ubiquinone biosynthesis protein COQ4): null, homozygous diploid, systematic mutation set, SD medium, Fold elevation of glutathione excretion: 9 PMID:15509654
- COX11: null, homozygous diploid, systematic mutation set, SD medium, Fold elevation of glutathione excretion: 8 PMID:15509654
- COX15: null, homozygous diploid, systematic mutation set, SD medium, Fold elevation of glutathione excretion: 11 PMID:15509654
- COX17 (copper metallochaperone COX17): null, homozygous diploid, systematic mutation set, SD medium, Fold elevation of glutathione excretion: 2 PMID:15509654
- COX18: null, homozygous diploid, systematic mutation set, SD medium, Fold elevation of glutathione excretion: 6 PMID:15509654
- COX19: null, homozygous diploid, systematic mutation set, SD medium, Fold elevation of glutathione excretion: 10 PMID:15509654
- COX23: null, homozygous diploid, systematic mutation set, SD medium, Fold elevation of glutathione excretion: 8 PMID:15509654
- COX6: null, homozygous diploid, systematic mutation set, SD medium, Fold elevation of glutathione excretion: 7 PMID:15509654
- CSG2: null, homozygous diploid, systematic mutation set, SD medium, Fold elevation of glutathione excretion: 2 PMID:15509654
- DBP8: null, homozygous diploid, systematic mutation set, SD medium, Fold elevation of glutathione excretion: 5 PMID:15509654
- DHH1: null, homozygous diploid, systematic mutation set, SD medium, Fold elevation of glutathione excretion: 3 PMID:15509654
- DIA4: null, homozygous diploid, systematic mutation set, SD medium, Fold elevation of glutathione excretion: 15 PMID:15509654
- DID2: null, homozygous diploid, systematic mutation set, SD medium, Fold elevation of glutathione excretion: 21 PMID:15509654
- DID4 (ESCRT-III subunit protein DID4): null, homozygous diploid, systematic mutation set, SD medium, Fold elevation of glutathione excretion: 37 PMID:15509654
- DOA1: null, homozygous diploid, systematic mutation set, SD medium, Fold elevation of glutathione excretion: 25 PMID:15509654
- ECM25: null, homozygous diploid, systematic mutation set, SD medium, Fold elevation of glutathione excretion: 21 PMID:15509654
- EGD1: null, homozygous diploid, systematic mutation set, SD medium, Fold elevation of glutathione excretion: 11 PMID:15509654
- EMA17: null, homozygous diploid, systematic mutation set, SD medium, Fold elevation of glutathione excretion: 10 PMID:15509654
- ERG24: null, homozygous diploid, systematic mutation set, SD medium, Fold elevation of glutathione excretion: 4 PMID:15509654
- ERV29 (protein ERV29): null, homozygous diploid, systematic mutation set, SD medium, Fold elevation of glutathione excretion: 4 PMID:15509654
- EUG1: null, homozygous diploid, systematic mutation set, SD medium, Fold elevation of glutathione excretion: 12 PMID:15509654
- EXO5 (Exo5p): null, homozygous diploid, systematic mutation set, SD medium, Fold elevation of glutathione excretion: 10 PMID:15509654
- FAB1: null, homozygous diploid, systematic mutation set, SD medium, Fold elevation of glutathione excretion: 11 PMID:15509654
- FAT1: null, homozygous diploid, systematic mutation set, SD medium, Fold elevation of glutathione excretion: 2 PMID:15509654
- FCY2: null, homozygous diploid, systematic mutation set, SD medium, Fold elevation of glutathione excretion: 7 PMID:15509654
- FIS1 (Fis1p): null, homozygous diploid, systematic mutation set, SD medium, Fold elevation of glutathione excretion: 10 PMID:15509654
- FMC1: null, homozygous diploid, systematic mutation set, SD medium, Fold elevation of glutathione excretion: 14 PMID:15509654
- FRE5: null, homozygous diploid, systematic mutation set, SD medium, Fold elevation of glutathione excretion: 2 PMID:15509654
- FYV10: null, homozygous diploid, systematic mutation set, SD medium, Fold elevation of glutathione excretion: 2 PMID:15509654
- GCN4: null, homozygous diploid, systematic mutation set, SD medium, Fold elevation of glutathione excretion: 2 PMID:15509654
- GCN5: null, homozygous diploid, systematic mutation set, SD medium, Fold elevation of glutathione excretion: 7 PMID:15509654
- GDH1: null, homozygous diploid, systematic mutation set, SD medium, Fold elevation of glutathione excretion: 5 PMID:15509654
- GEX1: overexpression, classical genetics, growth in the presence of Cd(2+) for 6 hr, increased export of GSH, the reduced form of glutathione PMID:21490148
- GLO3: null, homozygous diploid, systematic mutation set, SD medium, Fold elevation of glutathione excretion: 6 PMID:15509654
- GLR1: null, homozygous diploid, systematic mutation set, SD medium, Fold elevation of glutathione excretion: 2 PMID:15509654
- GOS1 (Gos1p): null, homozygous diploid, systematic mutation set, SD medium, Fold elevation of glutathione excretion: 22 PMID:15509654
- GSF2: null, homozygous diploid, systematic mutation set, SD medium, Fold elevation of glutathione excretion: 2 PMID:15509654
- GVP36: null, homozygous diploid, systematic mutation set, SD medium, Fold elevation of glutathione excretion: 13 PMID:15509654
- GYP1: null, homozygous diploid, systematic mutation set, SD medium, Fold elevation of glutathione excretion: 4 PMID:15509654
- HAP2: null, homozygous diploid, systematic mutation set, SD medium, Fold elevation of glutathione excretion: 3 PMID:15509654
- HFI1: null, homozygous diploid, systematic mutation set, SD medium, Fold elevation of glutathione excretion: 5 PMID:15509654
- HMI1: null, homozygous diploid, systematic mutation set, SD medium, Fold elevation of glutathione excretion: 10 PMID:15509654
- HOC1: null, homozygous diploid, systematic mutation set, SD medium, Fold elevation of glutathione excretion: 4 PMID:15509654
- HPM1: null, homozygous diploid, systematic mutation set, SD medium, Fold elevation of glutathione excretion: 5 PMID:15509654
- HSP31: null, homozygous diploid, systematic mutation set, SD medium, Fold elevation of glutathione excretion: 9 PMID:15509654
- IES2: null, homozygous diploid, systematic mutation set, SD medium, Fold elevation of glutathione excretion: 3 PMID:15509654
- IMG1: null, homozygous diploid, systematic mutation set, SD medium, Fold elevation of glutathione excretion: 8 PMID:15509654
- IMP1: null, homozygous diploid, systematic mutation set, SD medium, Fold elevation of glutathione excretion: 8 PMID:15509654
- INO1: null, homozygous diploid, systematic mutation set, SD medium, Fold elevation of glutathione excretion: 14 PMID:15509654
- INO4: null, homozygous diploid, systematic mutation set, SD medium, Fold elevation of glutathione excretion: 13 PMID:15509654
- IRA2: null, homozygous diploid, systematic mutation set, SD medium, Fold elevation of glutathione excretion: 25 PMID:15509654
- IRC15 (Irc15p): null, homozygous diploid, systematic mutation set, SD medium, Fold elevation of glutathione excretion: 2 PMID:15509654
- IRC3: null, homozygous diploid, systematic mutation set, SD medium, Fold elevation of glutathione excretion: 9 PMID:15509654
- ITR1: null, homozygous diploid, systematic mutation set, SD medium, Fold elevation of glutathione excretion: 2 PMID:15509654
- JIP4: null, homozygous diploid, systematic mutation set, SD medium, Fold elevation of glutathione excretion: 3 PMID:15509654
- KCS1: null, homozygous diploid, systematic mutation set, SD medium, Fold elevation of glutathione excretion: 7 PMID:15509654
- KRE6: null, homozygous diploid, systematic mutation set, SD medium, Fold elevation of glutathione excretion: 5 PMID:15509654
- LTE1: null, homozygous diploid, systematic mutation set, SD medium, Fold elevation of glutathione excretion: 2 PMID:15509654
- MAM33: null, homozygous diploid, systematic mutation set, SD medium, Fold elevation of glutathione excretion: 11 PMID:15509654
- MDM12 (ERMES complex subunit MDM12): null, homozygous diploid, systematic mutation set, SD medium, Fold elevation of glutathione excretion: 2 PMID:15509654
- MDM38: null, homozygous diploid, systematic mutation set, SD medium, Fold elevation of glutathione excretion: 7 PMID:15509654
- MEF2: null, homozygous diploid, systematic mutation set, SD medium, Fold elevation of glutathione excretion: 8 PMID:15509654
- MGM101: null, homozygous diploid, systematic mutation set, SD medium, Fold elevation of glutathione excretion: 11 PMID:15509654
- MHP1 (Mhp1p): null, homozygous diploid, systematic mutation set, SD medium, Fold elevation of glutathione excretion: 10 PMID:15509654
- MIT1: null, homozygous diploid, systematic mutation set, SD medium, Fold elevation of glutathione excretion: 2 PMID:15509654
- MNN11: null, homozygous diploid, systematic mutation set, SD medium, Fold elevation of glutathione excretion: 3 PMID:15509654
- MON1: null, homozygous diploid, systematic mutation set, SD medium, Fold elevation of glutathione excretion: 5 PMID:15509654
- MON2: null, homozygous diploid, systematic mutation set, SD medium, Fold elevation of glutathione excretion: 8 PMID:15509654
- MRP17: null, homozygous diploid, systematic mutation set, SD medium, Fold elevation of glutathione excretion: 29 PMID:15509654
- MRP2 (mitochondrial 37S ribosomal protein uS14m MRP2): null, homozygous diploid, systematic mutation set, SD medium, Fold elevation of glutathione excretion: 8 PMID:15509654
- MRPL13: null, homozygous diploid, systematic mutation set, SD medium, Fold elevation of glutathione excretion: 8 PMID:15509654
- MRPL22 (mitochondrial 54S ribosomal protein uL22m MRPL22): null, homozygous diploid, systematic mutation set, SD medium, Fold elevation of glutathione excretion: 8 PMID:15509654
- MRPL24: null, homozygous diploid, systematic mutation set, SD medium, Fold elevation of glutathione excretion: 12 PMID:15509654
- MRPL28: null, homozygous diploid, systematic mutation set, SD medium, Fold elevation of glutathione excretion: 11 PMID:15509654
- MRPL35: null, homozygous diploid, systematic mutation set, SD medium, Fold elevation of glutathione excretion: 10 PMID:15509654
- MRPL4: null, homozygous diploid, systematic mutation set, SD medium, Fold elevation of glutathione excretion: 10 PMID:15509654
- MRPL51: null, homozygous diploid, systematic mutation set, SD medium, Fold elevation of glutathione excretion: 8 PMID:15509654
- MRPL6: null, homozygous diploid, systematic mutation set, SD medium, Fold elevation of glutathione excretion: 11 PMID:15509654
- MRPL8: null, homozygous diploid, systematic mutation set, SD medium, Fold elevation of glutathione excretion: 6 PMID:15509654
- MRPS12: null, homozygous diploid, systematic mutation set, SD medium, Fold elevation of glutathione excretion: 11 PMID:15509654
- MRPS28: null, homozygous diploid, systematic mutation set, SD medium, Fold elevation of glutathione excretion: 2 PMID:15509654
- MRS1: null, homozygous diploid, systematic mutation set, SD medium, Fold elevation of glutathione excretion: 9 PMID:15509654
- MRX18: null, homozygous diploid, systematic mutation set, SD medium, Fold elevation of glutathione excretion: 3 PMID:15509654
- MSE1: null, homozygous diploid, systematic mutation set, SD medium, Fold elevation of glutathione excretion: 9 PMID:15509654
- MSH1: null, homozygous diploid, systematic mutation set, SD medium, Fold elevation of glutathione excretion: 11 PMID:15509654
- MSM1: null, homozygous diploid, systematic mutation set, SD medium, Fold elevation of glutathione excretion: 11 PMID:15509654
- MSS2: null, homozygous diploid, systematic mutation set, SD medium, Fold elevation of glutathione excretion: 8 PMID:15509654
- MTF1: null, homozygous diploid, systematic mutation set, SD medium, Fold elevation of glutathione excretion: 8 PMID:15509654
- MTM1: null, homozygous diploid, systematic mutation set, SD medium, Fold elevation of glutathione excretion: 14 PMID:15509654
- MVP1: null, homozygous diploid, systematic mutation set, SD medium, Fold elevation of glutathione excretion: 3 PMID:15509654
- NHX1 (bifunctional K:H/Na:H antiporter NHX1): null, homozygous diploid, systematic mutation set, SD medium, Fold elevation of glutathione excretion: 6 PMID:15509654
- NPR1: null, homozygous diploid, systematic mutation set, SD medium, Fold elevation of glutathione excretion: 3 PMID:15509654
- NPR2: null, homozygous diploid, systematic mutation set, SD medium, Fold elevation of glutathione excretion: 6 PMID:15509654
- NPR3: null, homozygous diploid, systematic mutation set, SD medium, Fold elevation of glutathione excretion: 6 PMID:15509654
